GO term: UTP-C complex
Species: Bos taurus
Database: Gene Ontology annotations
Description: A protein complex that forms a subcomplex of the 90S preribosome. In S. cerevisiae, it is composed of Rrp7p, Utp22p, Ckb1p, Cka1p, Ckb2p and Cka2p.
Identifier: GO:0034456
Synonyms: Rrp7p-containing subcomplex of 90S preribosome
Parent terms: is a nuclear protein-containing complex; part of nucleolus; part of 90S preribosome
Aspect: cellular component
Evidence codes: IBA biological aspect of ancestor

Genes annotated directly (1):
- RRP7 (ribosomal RNA processing 7 homolog): part of, IBA
